Gene list: Thyroid hypoplasia ORPHA:95720
Species: Homo sapiens
Database: Enrichr library Orphanet Augmented 2021
Set type: genes associated with a disease
Resource: http://www.orphadata.org/

Genes (103):
ABCA6, ABCA9, ACSL5, ADGRF1, AK9, ALG14, ALPK1, ANKRD36C, APOL1, APOL4, APOL6, ASPA, ATP10B, BTBD19, CARINH, CASP4, CATSPER2, CCDC144A, CCDC144BP, CCDC158, CCDC30, CCL28, CD47, CD84, CDKL1,
CFAP251, CFAP69, CFLAR, CIITA, CLN5, CMAHP, CPM, CUBN, CYP3A5, CYP4V2, DDX60L, DNAH7, DNAI4, DPYD, EFCAB5, EFCAB6, ERAP2, EVI2A, EYS, FAM186A, FAM228B, FLACC1, GABPB2, GANC, GBP1,
GBP3, GPR155, GPR82, GPRASP3P1, GTF2IRD2, HAVCR2, HNRNPA1P54, HRNR, HTRA4, IGF1, IYD, KCNJ15, LRRC74B, LYST, MAP3K5, MAS1, MR1, MROH7, MSR1, NABP1, NMNAT1P1, NOTCH2NLA, NWD1, PATE4, PAX8,
PLEKHA3, POU5F2, PPIAL4G, RASGRP3, RPS6KA5, RUNX1, SAMD9L, SDCCAG8, SLC14A2, SLC26A4, SLC38A6, SLC9A4, SLFN12L, SMAD2, SP100, SPATA31G1, SPATA6L, SPEF2, SYCP3, TCAF2, TG, TMEM106A, TMEM236, TOGARAM2, TRIM38,
TSHR, XAF1, ZBTB20
